Organism: Aspergillus nidulans FGSC A4
Source: Gene Ontology annotations
Aspect: molecular function
Evidence codes: IBA biological aspect of ancestor

Genes annotated directly: enables, IBA (4):
ANIA_02930, ANIA_05380, ANIA_07064, ANIA_02777

GO term: acetylpyruvate hydrolase activity
Catalysis of the reaction: acetylpyruvate + H2O = acetate + H+ + pyruvate.
Identifier: GO:0018773
Parent terms: is a hydrolase activity, acting on carbon-carbon bonds, in ketonic substances
